Disease: Marshall/Stickler Syndrome
Species: Rattus norvegicus
Database: Rat Genome Database disease ontology annotations
Identifier: DOID:9005570
Parent terms: is a Stickler syndrome; is a Marshall syndrome
Evidence codes: ISO sequence orthology

Genes annotated directly (1):
- Col11a1 (collagen type XI alpha 1 chain): ISO from ClinVar
